GO0008266 poly u rna binding
Homo sapiens, miEAA, miRWalk GO mature

microRNAs (34):
hsa-miR-1-3p, hsa-miR-101-3p, hsa-miR-124-3p, hsa-miR-125a-5p, hsa-miR-125b-5p, hsa-miR-130a-3p, hsa-miR-148b-3p, hsa-miR-149-5p, hsa-miR-155-5p, hsa-miR-16-5p, hsa-miR-186-5p, hsa-miR-192-5p, hsa-miR-193b-3p, hsa-miR-196a-5p, hsa-miR-197-3p, hsa-miR-19a-3p, hsa-miR-19b-3p, hsa-miR-21-5p, hsa-miR-215-5p, hsa-miR-221-3p, hsa-miR-222-3p, hsa-miR-30d-5p, hsa-miR-32-5p, hsa-miR-320a-3p, hsa-miR-331-3p,
hsa-miR-335-5p, hsa-miR-340-5p, hsa-miR-590-3p, hsa-miR-615-3p, hsa-miR-877-3p, hsa-miR-92a-3p, hsa-miR-93-5p, hsa-miR-96-5p, hsa-miR-98-5p
